# GOBP_PROTEIN_K29_LINKED_UBIQUITINATION

Organism: Homo sapiens
Source: MSigDB 2026.2.Hs, GO biological process

protein K29-linked ubiquitination

Members (13):
ITCH, PRKN, RNF126, RNF167, RNF186, TRAF7, TRIM10, TRIP12, UBE2D4, UBE2S, UBE2T, UBE3C, UBR5

Exact source: GO:0035519
